Organism: Mus musculus
Source: miEAA, miRBase Seed family mature

microRNAs (1):
- mmu-miR-33-5p

microRNA set: UGCAUUG
